# cGMP binding (GO:0030553)

Organism: Caenorhabditis elegans
Source: WormEnrichr library GO Molecular Function AutoRIF Predicted zscore
Set type: genes predicted for the term from their co-expression with genes already linked to it

Genes (200):
abts-3, acy-2, aex-3, aexr-3, amt-3, apt-9, arcp-1, arrd-17, arrd-6, bug-1, C03H5.6, C26D10.6, C34B4.3, cab-1, cah-2, cah-6, cal-4, cdka-1, cest-19, cha-1, che-12, cho-1, ckr-2, clh-2, clip-1,
cmk-1, cpna-5, daf-37, dgk-3, dgk-5, DH11.5, dmsr-1, dmsr-8, dop-1, dop-2, dop-3, dop-5, drn-1, eat-4, egl-21, egl-47, exp-2, F10E7.9, F19C6.3, F20A1.4, F20D6.8, F21D12.3, F25E5.16, F28E10.1, F32B5.7,
F54C9.7, F54G2.1, F57C7.4, flp-1, flp-15, flp-9, frm-8, frpr-9, gar-1, gar-2, gbb-1, gbb-2, glb-24, glb-25, glc-3, glr-1, glr-5, gpa-7, gpcp-1, gpr-158, H01G02.3, H10E21.5, ida-1, ilcr-1, jip-1,
jnk-1, K02F2.5, K05F1.6, K09E4.4, kcnl-1, kcnl-2, kcnl-3, kin-1, kvs-1, kvs-2, kvs-3, lgc-38, lgc-39, lgc-56, lgc-57, lgc-58, lge-1, lim-9, lron-5, madd-4, marc-5, mec-1, mec-18, mec-9, mfsd-6,
mgl-3, mpz-1, nca-2, ncx-4, nep-11, nep-21, nep-26, nhr-1, nlp-1, nlp-13, nlp-14, nlp-18, nlp-8, nlp-99, npr-16, npr-18, npr-2, npr-27, npr-29, npr-3, npr-7, nrsn-1, nrx-1, nssp-70, nssp-80,
olrn-1, pde-1, pde-4, pdf-1, pdfr-1, pghm-1, pitp-1, plc-1, pll-1, prhg-1, ptl-1, qui-1, R13H4.5, R13H7.2, rab-3, rbf-1, rga-6, rgs-6, sbt-1, scd-2, seb-3, ser-2, shk-1, shl-1, shw-1,
sipa-1, slo-2, snet-1, snn-1, snt-3, snt-4, sol-1, sphr-1, srsy-2, ssr-2, sue-1, syd-1, T06G6.3, T09B9.3, T12A7.2, T27A10.2, T28D6.5, tag-180, tbc-16, tbc-8, tmem-132, tom-1, tpan-1, trk-1, twk-17,
twk-43, tyra-3, unc-1, unc-10, unc-103, unc-104, unc-13, unc-14, unc-18, unc-2, unc-25, unc-36, unc-41, unc-43, unc-58, unc-7, unc-77, unc-79, unc-80, unc-9, VM106R.1, W05H12.1, ZC443.4, ZC581.9, ZK265.7
